# photoreceptor outer segment

Organism: Macaca mulatta
Source: Gene Ontology annotations
Aspect: cellular component
Evidence codes: IBA biological aspect of ancestor; IEA electronic annotation; ISS sequence or structural similarity

The outer segment of a vertebrate photoreceptor that contains a stack of membrane discs embedded with photoreceptor proteins.

Genes annotated directly (5):
- GNA11 (G protein subunit alpha 11): located in, ISS (part of retina)
- GRK7 (G protein-coupled receptor kinase 7): is active in, IEA
- PCDH15 (protocadherin related 15): located in, IEA | is active in, IBA
- SNAP25 (synaptosome associated protein 25): located in, ISS
- GRK1 (G protein-coupled receptor kinase 1): is active in, IEA

Genes annotated directly: located in, IEA (45):
- A0A1D5QA68
- A0A1D5QH92
- ABCA4 (ATP binding cassette subfamily A member 4)
- ARR3 (arrestin 3)
- ARRB1 (arrestin beta 1)
- ARRB2 (arrestin beta 2)
- BBS4 (Bardet-Biedl syndrome 4)
- BSG (basigin)
- CERKL (ceramide kinase like)
- CFAP410 (cilia and flagella associated protein 410)
- CIB2 (calcium and integrin binding family member 2)
- CRB1 (crumbs cell polarity complex component 1)
- GNB1 (G protein subunit beta 1)
- GNGT1 (G protein subunit gamma transducin 1)
- GUCA1A (guanylate cyclase activator 1A)
- GUCY2D (guanylate cyclase 2D, retinal)
- HNF1A (HNF1 homeobox A)
- IFT140 (intraflagellar transport 140)
- IFT20 (intraflagellar transport 20)
- IMPG1 (interphotoreceptor matrix proteoglycan 1)
- IQCB1 (IQ motif containing B1)
- KIFAP3 (kinesin associated protein 3)
- LOC696443
- LYAR (Ly1 antibody reactive)
- MAGI2 (membrane associated guanylate kinase, WW and PDZ domain containing 2)
- MAK (male germ cell associated kinase)
- MAP1A (microtubule associated protein 1A)
- MAP1B (microtubule associated protein 1B)
- MYO3B (myosin IIIB)
- MYO7A (myosin VIIA)
- MYRIP (myosin VIIA and Rab interacting protein)
- OCRL (OCRL inositol polyphosphate-5-phosphatase)
- PDE6B (phosphodiesterase 6B)
- PDE6D (phosphodiesterase 6D)
- PEX6 (peroxisomal biogenesis factor 6)
- PRCD (photoreceptor disc component)
- PRPH2 (peripherin 2)
- PTGS1 (prostaglandin-endoperoxide synthase 1)
- RD3 (RD3 regulator of GUCY2D)
- RGS9BP (regulator of G protein signaling 9 binding protein)
- ROM1 (retinal outer segment membrane protein 1)
- RP1 (RP1 axonemal microtubule associated)
- STX3 (syntaxin 3)
- VCAN (versican)
- WDR19 (WD repeat domain 19)

Genes annotated directly: is active in, IBA (7):
- GNAT3 (G protein subunit alpha transducin 3)
- LOC114669927 (X-linked retinitis pigmentosa GTPase regulator)
- OPN1LW (opsin 1, long wave sensitive)
- OPN1MW (opsin 1, medium wave sensitive)
- OPN3 (opsin 3)
- OPN5 (opsin 5)
- RPGR (retinitis pigmentosa GTPase regulator)

Genes annotated directly: is active in, IBA | located in, IEA (9):
CNGB3 GNAT1 GNAT2 OPN1SW PCARE PDC RHO SAG ZNF319

Further genes annotated to more specific terms (19):
SLC24A1 PDE6A ATP1A4 GUCA1C PDE6C PCDHB13 PDE6G SPATA7 CDHR1 SLC24A4 PDE6H GUCA1B GNB5 GUCY2F SPTBN5 A0A5F8AJB8 PROM1 ANK3 RGS9

Identifier: GO:0001750
Parent terms: is a cellular anatomical structure; part of photoreceptor cell cilium
Child terms with annotated genes: photoreceptor outer segment membrane (14); photoreceptor disc membrane (14); cone photoreceptor outer segment (7); rod photoreceptor outer segment (6)
